# N-acyltransferase activity (GO:0016410)

Organism: Caenorhabditis elegans
Source: WormEnrichr library GO Molecular Function 2018
Set type: genes annotated to a Gene Ontology molecular function

Genes (12):
- gna-2 (glucosamine-phosphate N-acetyltransferase)
- R13D11.4 (N-acetyltransferase domain-containing protein;aralkylamine N-acetyltransferase)
- T10B5.4 (N-acetyltransferase domain-containing protein;aralkylamine N-acetyltransferase)
- hyl-2 (Ceramide synthase hyl-2)
- anat-1 (N-acetyltransferase domain-containing protein)
- lagr-1 (putative ceramide synthase lagr-1)
- F40F4.7 (N-terminal methionine N(alpha)-acetyltransferase NatE)
- gna-1 (Glucosamine 6-phosphate N-acetyltransferase)
- nmt-1 (Glycylpeptide N-tetradecanoyltransferase;putative glycylpeptide N-tetradecanoyltransferase)
- D2023.4 (Thialysine N-epsilon-acetyltransferase)
- hyl-1 (Ceramide synthase hyl-1;TLC domain-containing protein)
- F54E7.9 (N-terminal methionine N(alpha)-acetyltransferase NatE)
